microRNA set: WNK3
Species: Homo sapiens
Database: miEAA, miRTarBase mature

microRNAs (73):
- hsa-miR-106a-5p
- hsa-miR-106b-5p
- hsa-miR-125a-5p
- hsa-miR-130a-3p
- hsa-miR-130b-3p
- hsa-miR-1468-3p
- hsa-miR-151a-3p
- hsa-miR-15a-5p
- hsa-miR-15b-5p
- hsa-miR-16-5p
- hsa-miR-17-5p
- hsa-miR-195-5p
- hsa-miR-19a-3p
- hsa-miR-19b-3p
- hsa-miR-204-5p
- hsa-miR-20a-5p
- hsa-miR-20b-5p
- hsa-miR-21-5p
- hsa-miR-29a-5p
- hsa-miR-301a-3p
- hsa-miR-301b-3p
- hsa-miR-3130-5p
- hsa-miR-3158-5p
- hsa-miR-3192-3p
- hsa-miR-329-3p
- hsa-miR-3609
- hsa-miR-3613-3p
- hsa-miR-362-3p
- hsa-miR-3666
- hsa-miR-3920
- hsa-miR-3941
- hsa-miR-411-5p
- hsa-miR-424-5p
- hsa-miR-4295
- hsa-miR-4463
- hsa-miR-4482-5p
- hsa-miR-4499
- hsa-miR-4524a-5p
- hsa-miR-4524b-5p
- hsa-miR-454-3p
- hsa-miR-4645-3p
- hsa-miR-4668-5p
- hsa-miR-4762-3p
- hsa-miR-4796-3p
- hsa-miR-497-5p
- hsa-miR-503-5p
- hsa-miR-519a-3p
- hsa-miR-519b-3p
- hsa-miR-519c-3p
- hsa-miR-519d-3p
- hsa-miR-526b-3p
- hsa-miR-545-5p
- hsa-miR-548ah-5p
- hsa-miR-548aj-5p
- hsa-miR-548as-3p
- hsa-miR-548av-5p
- hsa-miR-548aw
- hsa-miR-548f-5p
- hsa-miR-548g-5p
- hsa-miR-548k
- hsa-miR-548n
- hsa-miR-548x-5p
- hsa-miR-603
- hsa-miR-6076
- hsa-miR-646
- hsa-miR-660-5p
- hsa-miR-6797-3p
- hsa-miR-6832-3p
- hsa-miR-6838-5p
- hsa-miR-8054
- hsa-miR-8485
- hsa-miR-891b
- hsa-miR-93-5p
